GO term: protein-arginine omega-N monomethyltransferase activity
Species: Saccharomyces cerevisiae S288C
Database: Gene Ontology annotations
Description: Catalysis of the addition of a methyl group to either of the unmethylated terminal nitrogen atoms (also called omega nitrogen) in peptidyl-arginine to form an omega-N-G-monomethylated arginine residue. The reaction is S-adenosyl-L-methionine + [protein]-L-arginine = S-adenosyl-L-homocysteine + [protein]-Nomega-methyl-L-arginine.
Identifier: GO:0035241
Synonyms: protein arginine omega-N monomethylase activity
Parent terms: is a protein-arginine N-methyltransferase activity
Aspect: molecular function
Evidence codes: IBA biological aspect of ancestor; IDA direct assay; IEA electronic annotation; IMP mutant phenotype

Genes annotated directly (3):
- SFM1 (protein-arginine N-methyltransferase SFM1): enables, IDA PMID:22650761; IBA
- HMT1 (protein-arginine omega-N methyltransferase HMT1): enables, IDA PMID:8647869; IMP PMID:8647869; IEA
- HSL7 (protein arginine N-methyltransferase): enables, IDA PMID:16426232; IDA PMID:18515076; IEA
